Pathway: Polo-like kinase mediated events
Species: Rattus norvegicus
Database: Reactome, Enrichment Map gene sets
Identifier: R-RNO-156711.1
Note: members projected from human orthologs

Genes (5):
Wee1 Cdc25c Plk1 Pkmyt1 Foxm1
